Organism: Homo sapiens
Source: miEAA, miRWalk GO mature

microRNAs (24):
hsa-miR-155-5p, hsa-miR-24-3p, hsa-let-7a-5p, hsa-miR-615-3p, hsa-miR-10b-5p, hsa-miR-423-5p, hsa-miR-26b-5p, hsa-miR-124-3p, hsa-miR-940, hsa-miR-92a-3p, hsa-miR-375-3p, hsa-miR-16-5p, hsa-miR-335-5p, hsa-miR-21-5p, hsa-miR-455-3p, hsa-miR-141-3p, hsa-let-7g-5p, hsa-miR-34a-5p, hsa-miR-320a-3p, hsa-miR-215-5p, hsa-miR-296-3p, hsa-miR-125b-5p, hsa-miR-192-5p, hsa-miR-145-5p

microRNA set: GO0048103 somatic stem cell division
